Organism: Xenopus laevis
Source: Alliance of Genome Resources disease annotations
Evidence codes: IEA electronic annotation

Associated genes (8):
- ccl20.L (C-C motif chemokine ligand 20 L homeolog): marker via orthology, IEA based on CCL20 (Hsa)
- ccl20.S (C-C motif chemokine ligand 20 S homeolog): marker via orthology, IEA based on CCL20 (Hsa)
- cd40.L (CD40 molecule, TNF receptor superfamily member 5 L homeolog): marker via orthology, IEA based on CD40 (Hsa)
- cd40.S (CD40 molecule, TNF receptor superfamily member 5 S homeolog): marker via orthology, IEA based on CD40 (Hsa)
- cd40lg.L (CD40 ligand (TNF superfamily, member 5, hyper-IgM syndrome) L homeolog): marker via orthology, IEA based on CD40LG (Hsa)
- cd40lg.S (CD40 ligand (TNF superfamily, member 5, hyper-IgM syndrome) S homeolog): marker via orthology, IEA based on CD40LG (Hsa)
- cxcl8a.L (C-X-C motif chemokine ligand 8a gene 1 L homeolog): marker via orthology, IEA based on CXCL8 (Hsa)
- cxcl8a.S (C-X-C motif chemokine ligand 8a gene 1 S homeolog): marker via orthology, IEA based on CXCL8 (Hsa)

Disease: Lyme disease
A primary bacterial infectious disease that results in infection, has material basis in Borrelia burgdorferi, which is transmitted by blacklegged tick (Ixodes scapularis) or transmitted by western blacklegged tick (Ixodes pacificus). The infection has symptom fever, has symptom headache, has symptom fatigue, and has symptom skin rash called erythema migrans. If left untreated, infection can spread to joints, the heart, and the nervous system.
Identifier: DOID:11729
Synonyms: Bannwarth syndrome; Bannworth's syndrome; Lyme arthritis; Lyme borreliosis; neuroborreliosis; neurological Lyme disease
Parent terms: is a primary bacterial infectious disease; is a Tick-Borne Diseases; is a Borrelia Infections
